# neuronal stem cell population maintenance

Organism: Xenopus laevis
Source: Gene Ontology annotations
Aspect: biological process
Evidence codes: IEA electronic annotation; ISS sequence or structural similarity

Any process in by an organism or tissue maintains a population of neuronal stem cells.

Genes annotated directly (1):
- cdh2.L (cadherin 2 L homeolog): acts upstream of or within, ISS

Genes annotated directly: acts upstream of or within, IEA (20):
hes5.10.L hes5.10.S hes5.2.L hes5.2.S hes5.3.L hes5.3.S hes5.4.L hes5.4.S hes5.5.L hes5.5.S hes5.6.L hes5.6.S hes5.7.L hes5.7.S hes5.8.L hes5.8.S hes5.9.L hes5.9.S hes5.L hes5.S

Identifier: GO:0097150
Parent terms: is a stem cell population maintenance
